Organism: Homo sapiens
Source: TransmiR v3, ChIP-seq

Level 1: binding at a predicted promoter (2):
hsa-mir-8089, hsa-mir-12136

Level 2: binding at a promoter supported by high-throughput data (1):
- hsa-mir-6866

Transcription factor: ZSCAN26 (zinc finger and SCAN domain containing 26)
